Gene set: GID7
Species: Saccharomyces cerevisiae
Database: YeastEnrichr library PPI Hubs BioGRID 2018
Set type: interaction partners of the named gene

Genes (62):
ADH1, ALD6, CCR4, CDC19, CDC48, COP1, CTF19, CYS4, DHH1, EFT2, ENO2, EXG2, FBA1, FYV10, GID12, GID7, GID8, GPM1, HSP60, HXT7, ISW1, MCM7, MDH2, MOH1, NAB2,
NAM7, PDC1, PDC6, PGK1, PSA1, PUF2, RMD5, RPL12B, RPL13A, RPL4B, RPL7A, RPP0, RPS0B, RPS13, RPS14B, RPS15, RPS16A, RPS17A, RPS3, RPS5, RPS6B, RPS7B, SAM2, SHS1, SSA1,
SSA2, SSB1, SSB2, TDH2, TDH3, TEF1, UME1, VID24, VID28, VID30, VMA1, YEF3
